AMY1C (Homo sapiens): relations recorded in curated interaction databases

AMY1C interacts with ABCA8 (BioGRID) [PMID 33961781]; ACTR8 (IntAct/BioGRID) [PMID 26186194, 28514442]; AKAP1 (BioGRID/HPRD) [PMID 12414807]; AKAP8 (BioGRID/HPRD) [PMID 12414807]; AKNAD1 (BioGRID) [PMID 33961781]; AMY2B (BioGRID) [PMID 33961781]; ARAF (IntAct/BioGRID) [PMID 32707033]; ARMCX3 (BioGRID) [PMID 33961781]; ASCC2 (BioGRID) [PMID 33961781]; AXL (IntAct/BioGRID) [PMID 32707033]; B3GALNT1 (IntAct/BioGRID) [PMID 26186194, 28514442, 33961781]; BAK1 (BioGRID) [PMID 33961781]; BTBD1 (BioGRID) [PMID 33961781]; C10orf53 (BioGRID) [PMID 33961781]; CACUL1 (BioGRID) [PMID 33961781]; CAMK1D (IntAct/BioGRID) [PMID 26186194, 28514442]; CCDC174 (BioGRID) [PMID 33961781]; CCRL2 (IntAct/BioGRID) [PMID 26186194, 28514442]; CDC7 (IntAct/BioGRID) [PMID 32707033]; CDK2AP1 (IntAct/BioGRID) [PMID 17353931]; CDKL3 (IntAct/BioGRID) [PMID 32707033]; CFB (BioGRID) [PMID 33961781]; CMKLR1 (BioGRID) [PMID 33961781]; COG2 (BioGRID) [PMID 33961781]; COMMD1 (BioGRID) [PMID 33961781].
AMY1C interacts with CORO1C (BioGRID) [PMID 33961781]; DAZ2 (BioGRID) [PMID 33961781]; DDX17 (IntAct/BioGRID) [PMID 28514442, 33961781]; DNAH17 (BioGRID) [PMID 33961781]; DUSP4 (IntAct/BioGRID) [PMID 31980649]; E2F6 (IntAct/BioGRID) [PMID 27705803]; ECE2 (BioGRID) [PMID 33961781]; EEF1AKMT4 (BioGRID) [PMID 33961781]; EEF1AKMT4-ECE2 (BioGRID) [PMID 33961781]; FAM24B (BioGRID) [PMID 33961781]; FKBP5 (BioGRID) [PMID 33961781]; FNBP4 (BioGRID) [PMID 33961781]; FNDC5 (BioGRID) [PMID 33961781]; FOXN4 (IntAct/BioGRID) [PMID 28514442, 33961781]; FOXO1 (BioGRID) [PMID 36964488]; FRMD1 (IntAct/BioGRID) [PMID 28514442, 33961781]; GKN1 (IntAct/BioGRID) [PMID 28514442, 33961781]; GTF2B (IntAct/BioGRID) [PMID 26186194, 28514442, 33961781]; GYG1 (BioGRID) [PMID 33961781]; GYG2 (BioGRID) [PMID 33961781]; GYS1 (BioGRID) [PMID 33961781]; HBQ1 (BioGRID) [PMID 33961781]; HINT2 (BioGRID) [PMID 33961781]; HTN3 (BioGRID) [PMID 26544073]; JAK2 (BioGRID) [PMID 33961781].
AMY1C interacts with KIR2DS2 (IntAct/BioGRID) [PMID 26186194, 28514442]; KLF15 (BioGRID) [PMID 33961781]; KLHL22 (BioGRID) [PMID 33961781]; LYPD6B (BioGRID) [PMID 33961781]; MAB21L1 (IntAct/BioGRID) [PMID 26186194, 28514442]; MAGED2 (BioGRID) [PMID 33961781]; MAP3K13 (IntAct/BioGRID) [PMID 32707033]; MAPK12 (IntAct/BioGRID) [PMID 32707033]; MTCH2 (BioGRID) [PMID 33961781]; MUC5B (BioGRID) [PMID 9109822]; MUC7 (IntAct/HPRD) [PMID 16203048]; MYL2 (BioGRID) [PMID 33961781]; NPB (IntAct/BioGRID) [PMID 28514442, 33961781]; NTNG1 (BioGRID) [PMID 33961781]; OMP (BioGRID) [PMID 33961781]; OXSR1 (IntAct/BioGRID) [PMID 32707033]; P2RX2 (BioGRID) [PMID 33961781]; PABPN1L (BioGRID) [PMID 33961781]; PIM1 (BioGRID) [PMID 33961781]; PLEKHG6 (IntAct/BioGRID) [PMID 28514442, 33961781]; PLEKHO1 (BioGRID) [PMID 33961781]; PLK4 (IntAct/BioGRID) [PMID 24981860]; PMPCB (IntAct/BioGRID) [PMID 26186194, 28514442, 33961781]; PRKAB2 (BioGRID) [PMID 31900314]; PRKAR2B (IntAct/BioGRID) [PMID 26186194, 28514442, 33961781].
AMY1C interacts with PRKCE (BioGRID) [PMID 33961781]; PRKN (BioGRID) [PMID 35256949]; PRSS45P (BioGRID) [PMID 33961781]; RASSF6 (IntAct/BioGRID) [PMID 24366813]; RCAN1 (IntAct/BioGRID) [PMID 28514442, 33961781]; RCAN2 (IntAct/BioGRID) [PMID 26186194, 28514442, 33961781]; RHOBTB1 (IntAct/BioGRID) [PMID 28514442, 33961781]; RING1 (BioGRID) [PMID 33961781]; RIPK3 (IntAct/BioGRID) [PMID 26186194, 28514442, 33961781]; RPS6KA4 (IntAct/BioGRID) [PMID 32707033]; SCAMP2 (BioGRID) [PMID 33961781]; SLC39A3 (BioGRID) [PMID 33961781]; SMARCB1 (IntAct/BioGRID) [PMID 24981860]; SMYD3 (IntAct/BioGRID) [PMID 24981860]; SNW1 (BioGRID) [PMID 33961781]; SOD2 (IntAct) [PMID 17353931]; SRRT (BioGRID) [PMID 33961781]; ST3GAL5 (BioGRID) [PMID 33961781]; STARD3NL (BioGRID) [PMID 33961781]; STBD1 (IntAct/BioGRID) [PMID 26186194, 28514442]; STK11 (BioGRID) [PMID 33961781]; STRADA (IntAct/BioGRID) [PMID 32707033]; TIMM10 (BioGRID) [PMID 33961781]; TNFRSF19 (IntAct/BioGRID) [PMID 28514442, 33961781]; TNIP1 (BioGRID) [PMID 36898370].
AMY1C interacts with TRAPPC12 (IntAct/BioGRID) [PMID 26186194, 28514442, 33961781]; TSFM (IntAct/BioGRID) [PMID 28514442, 33961781]; TTL (BioGRID) [PMID 33961781]; UBL7 (IntAct/BioGRID) [PMID 26186194, 28514442, 33961781]; UBXN4 (BioGRID) [PMID 33961781]; UCP2 (IntAct/BioGRID) [PMID 26186194, 28514442, 33961781]; VAPA (BioGRID) [PMID 33961781]; VASH1 (IntAct/BioGRID) [PMID 28514442]; WDR6 (IntAct/BioGRID) [PMID 28514442, 33961781]; ZBBX (IntAct/BioGRID) [PMID 28514442, 33961781]; ZNF154 (BioGRID) [PMID 33961781]; ZNF321P (BioGRID) [PMID 33961781]; ZWINT (BioGRID) [PMID 33961781].